Phenotype: increased marginal zone precursor B cell number
Species: Mus musculus
Database: Mouse Genome Informatics, Mammalian Phenotype annotations of single-gene genotypes
Description: increase in the number of CD23-positive, CD21-positive B cells in the marginal zone of lymphoid tissues
Identifier: MP:0013769
Parent terms: is a increased mature B cell number
Child terms with annotated genes: increased memory B cell number (3)

Genes whose perturbation gives this phenotype (1):
- Pdia6 (protein disulfide isomerase associated 6): Pdia6<em1Btlr>/Pdia6<m1Btlr> PMID:31985756

Further genes annotated to more specific terms (3):
Igh-7, Ighg2c, Jak3
